Organism: Gallus gallus
Source: Gene Ontology annotations
Aspect: molecular function
Evidence codes: IBA biological aspect of ancestor; IEA electronic annotation

Genes annotated directly (1):
- DPH6 (diphthamine biosynthesis 6): enables, IEA; IBA

GO term: diphthine-ammonia ligase activity
Catalysis of the reaction: ATP + diphthine + NH4 = ADP + diphthamide + H+ + phosphate.
Identifier: GO:0017178
Parent terms: is a acid-ammonia (or amide) ligase activity
